Organism: Bos taurus
Source: Gene Ontology annotations
Aspect: biological process
Evidence codes: IBA biological aspect of ancestor; IEA electronic annotation; ISS sequence or structural similarity

Genes annotated directly (4):
- OXA1L (OXA1L mitochondrial inner membrane protein): involved in, ISS; IBA
- MAIP1 (matrix AAA peptidase interacting protein 1): involved in, IBA
- TMEM126A (transmembrane protein 126A): involved in, IEA; ISS
- BCS1L (BCS1 homolog, ubiquinol-cytochrome c reductase complex chaperone): involved in, IBA

GO term: protein insertion into mitochondrial inner membrane from matrix
The process in which a protein is incorporated into the mitochondrial inner membrane from the matrix side. This includes membrane insertion of newly synthesized mitochondrially-encoded proteins, and insertion of nuclear-encoded proteins after their import into the mitochondrial matrix.
Identifier: GO:0032979
Synonyms: insertion of proteins into the mitochondrial membrane from the inner side; protein insertion into mitochondrial inner membrane from matrix side; protein insertion into mitochondrial membrane from inner side
Parent terms: is a inner mitochondrial membrane organization; is a protein insertion into mitochondrial membrane
